regulation of cell division
Xenopus tropicalis, Gene Ontology annotations

Any process that modulates the frequency, rate or extent of the physical partitioning and separation of a cell into daughter cells.

Identifier: GO:0051302
Parent terms: is a regulation of cellular process
Regulates: regulates cell division
Child terms with annotated genes: regulation of asymmetric cell division (1); regulation of epidermal cell division (1); regulation of cytokinesis (18); positive regulation of cell division (8); negative regulation of cell division (1)
Aspect: biological process
Evidence codes: IBA biological aspect of ancestor; IEA electronic annotation

Genes annotated directly (1):
- fsd1 (fibronectin type III and SPRY domain containing 1): involved in, IBA

Genes annotated directly: acts upstream of or within, IEA (5):
tada2a, sgf29, dr1, kat14, zzz3

Further genes annotated to more specific terms (23):
ankrd53, atxn10, aurka, aurkb, becn1, birc6, ccp110, cdc14a, cdc14b, cspp1, entr1, insc, kdf1, klhl13, map10, map9, pin1, ptn, rab11fip3, rab11fip4, rab11fip4l, tgfb1, tgfb2
